GOMF_3_5_RNA_HELICASE_ACTIVITY
Mus musculus, MSigDB 2026.2.Mm, GO molecular function

3'-5' RNA helicase activity

Exact source: GO:0034458

Members (7):
- Aqr (aquarius)
- Dhx40 (DEAH-box helicase 40)
- Dhx9 (DExH-box helicase 9)
- Helz2 (helicase with zinc finger 2, transcriptional coactivator)
- Skic2 (SKI2 subunit of superkiller complex)
- Supv3l1 (suppressor of var1, 3-like 1 (S. cerevisiae))
- Ythdc2 (YTH domain containing 2)
